Organism: Mus musculus
Source: Alliance of Genome Resources disease annotations
Evidence codes: IEA electronic annotation; TAS traceable author statement

Associated genes (3):
- Lmna (lamin A): implicated via orthology, IEA based on LMNA (Hsa), LamC (Dme) | implicated, TAS (Lmna<tm2.1Gbon>) PMID:22090424
- Lmnb1 (lamin B1): implicated via orthology, IEA based on LamC (Dme)
- Lmnb2 (lamin B2): implicated via orthology, IEA based on LamC (Dme)

Disease: congenital muscular dystrophy due to LMNA mutation
A congenital muscular dystrophy characterized by autosomal dominant inheritance that has material basis in heterozygous mutation in the LMNA gene on chromosome 1q22.
Identifier: DOID:0110640
Synonyms: congenital muscular dystrophy LMNA-related; L-CMD; Mdcl
Parent terms: is a congenital muscular dystrophy; is a autosomal dominant disease; is a Laminopathies
